APBA1 (Homo sapiens): relations recorded in MSigDB transcription factor motif sets

APBA1 has its expression controlled by EBF2; ETS1; ETS2; FOXO4; GATA1; GTF3A; IL10; MEIS1; NFE2L2; NR3C1; PAX4; PTF1A; REL; REPIN1; SOX5; SOX9; SRY; STAT1; STAT3; STAT5A; STAT5B; TCF3; TFAP4; TGIF1.